GO term: positive regulation of proteolysis
Species: Arabidopsis thaliana
Database: Gene Ontology annotations
Description: Any process that activates or increases the frequency, rate or extent of the hydrolysis of a peptide bond or bonds within a protein.
Identifier: GO:0045862
Synonyms: positive regulation of peptidolysis; up regulation of proteolysis; up-regulation of proteolysis; upregulation of proteolysis
Parent terms: is a regulation of proteolysis; is a positive regulation of protein metabolic process
Regulates: positively regulates proteolysis
Aspect: biological process
Evidence codes: IBA biological aspect of ancestor

Genes annotated directly (1):
- CHIP (carboxyl terminus of HSC70-interacting protein): involved in, IBA
